FTSJ1 (Homo sapiens): relations recorded in curated interaction databases

FTSJ1 interacts with ACAT2 (IntAct) [PMID 17353931]; AHSA1 (IntAct) [PMID 17353931]; AIMP1 (IntAct) [PMID 17353931]; ANXA2 (IntAct) [PMID 17353931]; APEX1 (BioGRID) [PMID 28986522]; APP (BioGRID) [PMID 21832049]; APRT (IntAct) [PMID 17353931]; ARF6 (BioGRID) [PMID 34079125]; ATP5MF (IntAct) [PMID 17353931]; CACYBP (IntAct) [PMID 17353931]; CBR1 (IntAct) [PMID 17353931]; CCNF (BioGRID) [PMID 36114006]; CDC37 (IntAct/BioGRID) [PMID 26496610]; CDC42 (BioGRID) [PMID 31871319]; CDKN2A (IntAct) [PMID 17353931]; CERT1 (IntAct/BioGRID) [PMID 32296183]; CFTR (IntAct) [PMID 36012204]; CHRM3 (IntAct/BioGRID) [PMID 28514442, 33961781]; CLEC16A (BioGRID) [PMID 36538041]; CLK2 (IntAct/BioGRID) [PMID 32707033]; CNBP (IntAct) [PMID 17353931]; CUL3 (IntAct/BioGRID) [PMID 21145461]; CX3CL1 (BioGRID) [PMID 33961781]; CXADR (BioGRID) [PMID 34079125]; CYCS (IntAct) [PMID 17353931].
FTSJ1 interacts with DCAF13 (BioGRID) [PMID 29499938]; DMWD (IntAct/BioGRID) [PMID 19615732]; DNAJC5 (BioGRID) [PMID 33957083]; DNAJC5B (BioGRID) [PMID 33957083]; DNPH1 (IntAct) [PMID 17353931]; DPP4 (BioGRID) [PMID 34709727]; DRG1 (IntAct) [PMID 17353931]; DYSF (IntAct/BioGRID) [PMID 26496610]; ECHS1 (IntAct) [PMID 17353931]; EEF1D (IntAct) [PMID 17353931]; EIF1B (IntAct) [PMID 17353931]; EIF3K (IntAct) [PMID 17353931]; EPHA2 (IntAct/BioGRID) [PMID 35384245]; EPHA3 (IntAct/BioGRID) [PMID 35384245]; EPHA4 (IntAct/BioGRID) [PMID 35384245]; EPHA5 (IntAct/BioGRID) [PMID 35384245]; EPHA7 (IntAct/BioGRID) [PMID 35384245]; EPHA8 (IntAct/BioGRID) [PMID 35384245]; ERBB2 (IntAct/BioGRID) [PMID 35384245]; ETFA (IntAct) [PMID 17353931]; FBL (HPRD) [PMID 10648622]; FGFR4 (IntAct/BioGRID) [PMID 35384245]; FSCN1 (IntAct) [PMID 17353931]; GCLM (IntAct) [PMID 17353931]; GDI1 (IntAct) [PMID 17353931].
FTSJ1 interacts with GNL3L (IntAct/BioGRID) [PMID 26496610, 33961781]; GOT2 (IntAct) [PMID 17353931]; GRSF1 (IntAct) [PMID 17353931]; GTF2A1L (HPRD) [PMID 10648622]; HCST (BioGRID) [PMID 33961781]; HNF4A (BIND) [PMID 14988562]; HPRT1 (IntAct) [PMID 17353931]; HRAS (IntAct) [PMID 30194290]; HSCB (IntAct/BioGRID) [PMID 28380382]; HSPE1 (IntAct) [PMID 17353931]; IBTK (IntAct/BioGRID) [PMID 26496610]; IGF2BP1 (IntAct) [PMID 17353931]; IMPDH2 (IntAct) [PMID 17353931]; KCNK3 (IntAct) [PMID 36012204]; KIF14 (BioGRID) [PMID 31586073]; KRAS (IntAct/BioGRID) [PMID 30194290, 34079125]; LAMP1 (BioGRID) [PMID 34079125]; LAMTOR1 (BioGRID) [PMID 34079125]; LRRC59 (IntAct) [PMID 17353931]; LTK (IntAct/BioGRID) [PMID 35384245]; MAP7D3 (IntAct) [PMID 17353931]; MAX (BIND) [PMID 12808131]; MDN1 (IntAct) [PMID 17353931]; MIF (IntAct) [PMID 17353931]; MRM1 (IntAct/BioGRID) [PMID 26496610].
FTSJ1 interacts with MTPN (IntAct) [PMID 17353931]; MYC (BIND) [PMID 12808131]; NAP1L1 (IntAct) [PMID 17353931]; NASP (IntAct) [PMID 17353931]; NEDD8 (IntAct) [PMID 17353931]; NRAS (IntAct/BioGRID) [PMID 30194290]; NRP1 (BioGRID) [PMID 34709727]; NTRK1 (IntAct/BioGRID) [PMID 35384245]; NTRK2 (IntAct/BioGRID) [PMID 35384245]; NUDT5 (IntAct) [PMID 17353931]; NUTF2 (IntAct) [PMID 17353931]; OXSR1 (IntAct) [PMID 17353931]; P4HB (IntAct) [PMID 17353931]; PAICS (IntAct) [PMID 17353931]; PCNA (IntAct) [PMID 17353931]; PDGFRA (IntAct/BioGRID) [PMID 35384245]; PEBP1 (IntAct) [PMID 17353931]; PHB2 (IntAct) [PMID 17353931]; PIK3R1 (IntAct/BioGRID) [PMID 32203420]; PIN1 (IntAct) [PMID 17353931]; PLD2 (IntAct) [PMID 17353931]; PLEKHA4 (BioGRID) [PMID 31091453]; PLS3 (IntAct) [PMID 17353931]; PPIB (IntAct) [PMID 17353931]; PPP2R1A (IntAct) [PMID 17353931].
FTSJ1 interacts with PPP2R2B (IntAct) [PMID 17353931]; PRKACA (BioGRID) [PMID 33957083]; PRMT1 (IntAct) [PMID 17353931]; PSMA1 (IntAct) [PMID 17353931]; PSMA3 (IntAct) [PMID 17353931]; PSMA6 (IntAct) [PMID 17353931]; PSMB1 (IntAct) [PMID 17353931]; PSMB3 (IntAct) [PMID 17353931]; PSMB5 (IntAct) [PMID 17353931]; PSMC1 (IntAct) [PMID 17353931]; PSMC6 (IntAct) [PMID 17353931]; PSMD12 (IntAct) [PMID 17353931]; PSMD3 (IntAct) [PMID 17353931]; PSME3 (IntAct) [PMID 17353931]; PTBP3 (IntAct) [PMID 17353931]; PTGES3 (IntAct) [PMID 17353931]; PTPN11 (IntAct) [PMID 35384245]; RAB11A (IntAct) [PMID 17353931]; RAC1 (BioGRID) [PMID 31871319]; RAC3 (BioGRID) [PMID 31871319]; RAF1 (BioGRID) [PMID 36244648]; RANBP1 (IntAct) [PMID 17353931]; RAP1A (IntAct) [PMID 17353931]; RBBP4 (IntAct) [PMID 17353931]; RCC2 (IntAct) [PMID 17353931].
FTSJ1 interacts with RHOA (BioGRID) [PMID 31871319]; RHOB (BioGRID) [PMID 31871319]; RHOF (BioGRID) [PMID 31871319]; RHOH (BioGRID) [PMID 31871319]; RHOQ (BioGRID) [PMID 31871319]; RHOU (BioGRID) [PMID 31871319]; RHPN2 (IntAct) [PMID 17353931]; RIDA (IntAct) [PMID 17353931]; RND1 (BioGRID) [PMID 31871319]; RND2 (BioGRID) [PMID 31871319]; RND3 (BioGRID) [PMID 31871319]; RPL26 (IntAct) [PMID 17353931]; RPL36AL (BioGRID) [PMID 33961781]; RPS11 (IntAct) [PMID 17353931]; RPS19BP1 (IntAct/BioGRID) [PMID 26496610]; RPS3A (IntAct) [PMID 17353931]; RPS9 (IntAct) [PMID 17353931]; RRM1 (IntAct) [PMID 17353931]; RUVBL1 (IntAct) [PMID 17353931]; SARS1 (IntAct) [PMID 17353931]; SF3A3 (IntAct) [PMID 17353931]; SGTA (IntAct) [PMID 17353931]; SIRT6 (IntAct/BioGRID) [PMID 26496610]; SLC16A11 (IntAct) [PMID 28666119]; SLIRP (IntAct) [PMID 17353931].
FTSJ1 interacts with SMS (IntAct) [PMID 17353931]; SRPRB (IntAct) [PMID 17353931]; STOML2 (IntAct) [PMID 17353931]; STYK1 (IntAct/BioGRID) [PMID 35384245]; SUN2 (IntAct/BioGRID) [PMID 30833792]; TACC2 (IntAct) [PMID 17353931]; TACO1 (IntAct) [PMID 17353931]; TAGLN2 (IntAct) [PMID 17353931]; TKT (IntAct) [PMID 17353931]; TMED10 (IntAct) [PMID 17353931]; TMEM17 (IntAct/BioGRID) [PMID 26638075]; TMEM33 (IntAct) [PMID 17353931]; TMPRSS11B (BioGRID) [PMID 34709727]; TPM3 (IntAct) [PMID 17353931]; U2AF2 (IntAct) [PMID 17353931]; USP43 (IntAct/BioGRID) [PMID 26496610]; WDR5B (BioGRID) [PMID 33961781]; WDR6 (IntAct/BioGRID) [PMID 26344197, 26496610, 33961781]; WWC3 (IntAct) [PMID 17353931]; WWP2 (BioGRID) [PMID 31048545]; YARS1 (IntAct) [PMID 17353931]; ZFP91 (IntAct/BioGRID) [PMID 26496610]; ZMPSTE24 (IntAct) [PMID 17353931].